Organism: Mus musculus (genes given as human orthologs)
Source: Harmonizome dataset MPO Gene-Phenotype Associations
Set type: phenotype
Association: gene-phenotype associations from phenotyping studies of knockout mice
Measurement: association by various assays depending on phenotype

Genes (53):
SRD5A2, AKAP12, EAF2, NRTN, CYP11A1, LHCGR, HOXB13, PIP, STAT5A, KISS1R, TP63, MSMB, LHX3, AR, CDKN1A, WDR77, FOXP3, GHR, SERPINF1, PSAP, FKBP4, CYP19A1, HOXA10, STAR, AHR,
BMP4, TMPRSS11A, NCOA1, EGR1, TGFB2, RLN1, SCRIB, SFRP1, UBE3A, CDKN1C, FEM1B, NKX3-1, ESR2, PDCD4, FGFR2, ACP3, ING2, PLAG1, MXI1, NOG, LHB, CDKN1B, PRL, PTEN, FGF10,
HOXA13, PRLR, RARG

Set: abnormal prostate gland morphology
any structural anomaly of the gland in males that secretes part of the seminiferous fluid (Mammalian Phenotype Ontology, MP_0001158)
Link: http://www.informatics.jax.org/searches/Phat.cgi?id=MP:0001158
